NONHSAG039932
Homo sapiens, miEAA, NPInter mature

microRNAs (2):
- hsa-miR-485-3p
- hsa-miR-6884-5p
